adenylyltransferase activity
Dictyostelium discoideum, Gene Ontology annotations

Catalysis of the transfer of an adenylyl group to an acceptor.

Identifier: GO:0070566
Parent terms: is a nucleotidyltransferase activity
Child terms with annotated genes: nicotinamide-nucleotide adenylyltransferase activity (2); ATP:ADP adenylyltransferase activity (1); FMN adenylyltransferase activity (1); nicotinate-nucleotide adenylyltransferase activity (1); sulfate adenylyltransferase activity (2); ATP:3'-cytidine-cytidine-tRNA adenylyltransferase activity (2); molybdopterin adenylyltransferase activity (1); molybdopterin-synthase adenylyltransferase activity (1); AMPylase activity (3); poly(A) RNA polymerase activity (6)
Aspect: molecular function
Evidence codes: IEA electronic annotation

Genes annotated directly (2):
- mocs3 (molybdenum cofactor synthesis 3): enables, IEA
- DDB_G0274847 (hypothetical protein): enables, IEA

Further genes annotated to more specific terms (16):
DDB_G0271378, papA, DDB_G0283145, DDB_G0282955, DDB_G0277055, DDB_G0279299, DDB_G0291029, DDB_G0276203, DDB_G0295737, DDB_G0270172, DDB_G0293504, DDB_G0269484, DDB_G0286085, DDB_G0288757, gphn, DDB_G0269718
